# developmental and epileptic encephalopathy 95

Organism: Homo sapiens
Source: Rat Genome Database disease ontology annotations
Evidence codes: IAGP association of genotype and phenotype

A developmental and epileptic encephalopathy characterized by severely impaired global development, hypotonia, weakness, ataxia, coarse facial features, and intractable seizures that has material basis in homozygous or compound heterozygous mutation in the PIGS gene on chromosome 17q11.

Genes annotated directly (1):
- PIGS (phosphatidylinositol glycan anchor biosynthesis class S): IAGP from ClinVar; IAGP from OMIM; IAGP from ClinVar PMID:25741868; 2 more

Identifier: DOID:0070382
Synonyms: DEE95; early infantile epileptic encephalopathy 95; glycosylphosphatidylinositol biosynthesis defect 18; GPIBD18; GPI biosynthesis defect-18; PIGS-RELATED CONDITION
Parent terms: is a autosomal recessive disease; is a developmental and epileptic encephalopathy; is a Glycosylphosphatidylinositol Deficiency
